response to potassium ion
Mus musculus, Gene Ontology annotations

Any process that results in a change in state or activity of a cell or an organism (in terms of movement, secretion, enzyme production, gene expression, etc.) as a result of a potassium ion stimulus.

Identifier: GO:0035864
Synonyms: response to K+ ion; response to potassium
Parent terms: is a response to metal ion
Child terms with annotated genes: cellular response to potassium ion (13)
Aspect: biological process
Evidence codes: IEA electronic annotation; IMP mutant phenotype

Genes annotated directly (3):
- Abcc9 (ATP-binding cassette, sub-family C member 9): acts upstream of or within, IMP PMID:18001767
- Atp1a2 (ATPase, Na+/K+ transporting, alpha 2 polypeptide): acts upstream of or within, IMP PMID:30819023
- Atp1a3 (ATPase, Na+/K+ transporting, alpha 3 polypeptide): acts upstream of or within, IMP PMID:25523819

Genes annotated directly: involved in, IEA (5):
Adamts13, Gnrh1, Kcnc1, Kmt2a, Slc26a5

Further genes annotated to more specific terms (12):
- Hnrnpa1 (heterogeneous nuclear ribonucleoprotein A1)
- Mecp2 (methyl CpG binding protein 2)
- Dlg4 (discs large MAGUK scaffold protein 4)
- Crhbp (corticotropin releasing hormone binding protein)
- Kcnj10 (potassium inwardly-rectifying channel, subfamily J, member 10)
- Mylk (myosin, light polypeptide kinase)
- Stk39 (serine/threonine kinase 39)
- Dlg2 (discs large MAGUK scaffold protein 2)
- Nptx1 (neuronal pentraxin 1)
- Sod1 (superoxide dismutase 1, soluble)
- Slc12a2 (solute carrier family 12, member 2)
- Nek7 (NIMA (never in mitosis gene a)-related expressed kinase 7)
